# RP11-566K8.2

Organism: Homo sapiens
Source: miEAA, NPInter mature

microRNAs (1):
hsa-miR-106a-3p
